Organism: Homo sapiens
Source: miEAA, MNDR precursor

microRNAs (140):
- hsa-let-7a-1
- hsa-let-7a-2
- hsa-let-7a-3
- hsa-let-7f-1
- hsa-let-7f-2
- hsa-mir-1-1
- hsa-mir-1-2
- hsa-mir-101-1
- hsa-mir-101-2
- hsa-mir-103a-1
- hsa-mir-103a-2
- hsa-mir-103b-1
- hsa-mir-103b-2
- hsa-mir-105-1
- hsa-mir-105-2
- hsa-mir-1184-1
- hsa-mir-1233-1
- hsa-mir-1233-2
- hsa-mir-124-1
- hsa-mir-124-2
- hsa-mir-124-3
- hsa-mir-125b-1
- hsa-mir-125b-2
- hsa-mir-128-1
- hsa-mir-128-2
- hsa-mir-1285-1
- hsa-mir-1285-2
- hsa-mir-129-1
- hsa-mir-129-2
- hsa-mir-1302-1
- hsa-mir-1302-2
- hsa-mir-1302-3
- hsa-mir-1302-4
- hsa-mir-1302-5
- hsa-mir-1302-6
- hsa-mir-1302-7
- hsa-mir-1302-8
- hsa-mir-133a-1
- hsa-mir-133a-2
- hsa-mir-135a-1
- hsa-mir-135a-2
- hsa-mir-138-1
- hsa-mir-138-2
- hsa-mir-151a
- hsa-mir-153-1
- hsa-mir-153-2
- hsa-mir-16-1
- hsa-mir-16-2
- hsa-mir-181a-1
- hsa-mir-181a-2
- hsa-mir-181b-1
- hsa-mir-181b-2
- hsa-mir-194-1
- hsa-mir-194-2
- hsa-mir-196a-1
- hsa-mir-1972-1
- hsa-mir-199a-1
- hsa-mir-199a-2
- hsa-mir-19b-1
- hsa-mir-19b-2
- hsa-mir-203a
- hsa-mir-218-1
- hsa-mir-218-2
- hsa-mir-24-1
- hsa-mir-24-2
- hsa-mir-26a-1
- hsa-mir-26a-2
- hsa-mir-29b-1
- hsa-mir-29b-2
- hsa-mir-30c-1
- hsa-mir-30c-2
- hsa-mir-3130-1
- hsa-mir-3130-2
- hsa-mir-3179-1
- hsa-mir-3179-2
- hsa-mir-3179-3
- hsa-mir-320b-1
- hsa-mir-320b-2
- hsa-mir-320c-1
- hsa-mir-320c-2
- hsa-mir-320d-1
- hsa-mir-320d-2
- hsa-mir-329-1
- hsa-mir-329-2
- hsa-mir-371a
- hsa-mir-376a-1
- hsa-mir-376a-2
- hsa-mir-378d-1
- hsa-mir-378d-2
- hsa-mir-450a-1
- hsa-mir-450a-2
- hsa-mir-451a
- hsa-mir-486-1
- hsa-mir-509-1
- hsa-mir-509-2
- hsa-mir-509-3
- hsa-mir-512-1
- hsa-mir-512-2
- hsa-mir-513a-1
- hsa-mir-513a-2
- hsa-mir-514a-1
- hsa-mir-514a-2
- hsa-mir-514a-3
- hsa-mir-515-1
- hsa-mir-515-2
- hsa-mir-516a-1
- hsa-mir-516a-2
- hsa-mir-516b-1
- hsa-mir-516b-2
- hsa-mir-518a-1
- hsa-mir-518a-2
- hsa-mir-519a-1
- hsa-mir-519a-2
- hsa-mir-521-1
- hsa-mir-521-2
- hsa-mir-526a-1
- hsa-mir-526a-2
- hsa-mir-548a-1
- hsa-mir-548a-2
- hsa-mir-548a-3
- hsa-mir-548d-1
- hsa-mir-548d-2
- hsa-mir-550a-1
- hsa-mir-550a-2
- hsa-mir-550a-3
- hsa-mir-550b-1
- hsa-mir-550b-2
- hsa-mir-663a
- hsa-mir-664a
- hsa-mir-7-1
- hsa-mir-7-2
- hsa-mir-7-3
- hsa-mir-9-1
- hsa-mir-9-2
- hsa-mir-9-3
- hsa-mir-92a-1
- hsa-mir-92a-2
- hsa-mir-941-1
- hsa-mir-941-3
- hsa-mir-941-4

microRNA set: Hepatitis B Chronic
